Phenotype: small L5 dorsal root ganglion
Species: Mus musculus
Database: Mouse Genome Informatics, Mammalian Phenotype annotations of single-gene genotypes
Description: reduced size of the L5 spinal ganglion
Identifier: MP:0001024
Synonyms: decreased L5 dorsal root ganglion size; reduced L5 dorsal root ganglion size; small L5 dorsal root ganglia; small L5 DRG
Parent terms: is a abnormal L5 dorsal root ganglion morphology

Genes whose perturbation gives this phenotype (4):
- Gal (galanin and GMAP prepropeptide): Gal<tm1Wyn>/Gal<tm1Wyn> PMID:11016970
- Ntf3 (neurotrophin 3): Ntf3<tm1Lfr>/Ntf3<tm1Lfr> PMID:8208292; Ntf3<tm1Par>/Ntf3<tm1Par> PMID:9405689
- Ntrk3 (neurotrophic tyrosine kinase, receptor, type 3): Ntrk3<tm1Par>/Ntrk3<tm1Par> PMID:9405689
- Zfp106 (zinc finger protein 106): Zfp106<tm1a(KOMP)Wtsi>/Zfp106<tm1a(KOMP)Wtsi> PMID:26604141
